EKC/KEOPS complex
Mus musculus, Gene Ontology annotations

A protein complex involved in t6A tRNA modification. For example, in Saccharomyces cerevisiae the complex contains Bud32p, Kae1p, Gon7p, Cgi121p, and Pcc1p.

Identifier: GO:0000408
Synonyms: endopeptidase-like kinase chromatin-associated protein complex; KEOPS/EKC complex; kinase, putative endopeptidase and other proteins of small size protein complex
Parent terms: is a transferase complex
Aspect: cellular component
Evidence codes: IBA biological aspect of ancestor; IEA electronic annotation; ISO sequence orthology; ISS sequence or structural similarity

Genes annotated directly (7):
- Ctag2l1 (CTAG2 like 1): part of, IBA
- Ctag2l2 (CTAG2 like 2): part of, IBA
- Gon7 (GON7 subunit of KEOPS complex): part of, IEA; ISS; IBA; ISO
- Lage3 (L antigen family, member 3): part of, ISS; IBA; ISO
- Osgep (O-sialoglycoprotein endopeptidase): part of, IEA; ISS; IBA; ISO
- Tprkb (Tp53rk binding protein): part of, ISS; IBA; IEA; ISO
- Trp53rkb (transformation related protein 53 regulating kinase B): part of, ISS; IBA; IEA; ISO
